Set: Rohon-Beard neuron
Species: Danio rerio
Database: FishEnrichr library Phenotype GeneRIF Predicted zscore
Set type: genes predicted for the term from their co-expression with genes already linked to it

Genes (99):
- itga5 (integrin subunit alpha 5)
- bmp7a (bone morphogenetic protein 7a)
- wdr43 (WD repeat domain 43)
- gna13b (G protein subunit alpha 13b)
- pkd2 (polycystic kidney disease 2)
- ncapd2 (non-SMC condensin I complex, subunit D2)
- tbx16 (T-box transcription factor 16)
- pou5f3 (POU domain, class 5, transcription factor 3)
- epb41l5 (erythrocyte membrane protein band 4.1 like 5)
- spi1b (Spi-1 proto-oncogene b)
- med24 (mediator complex subunit 24)
- chd7 (chromodomain helicase DNA binding protein 7)
- fbl (fibrillarin rRNA 2'-O-methyltransferase)
- apela (apelin receptor early endogenous ligand)
- ssrp1a (structure specific recognition protein 1a)
- ttk (ttk protein kinase)
- ncaph (non-SMC condensin I complex, subunit H)
- znf574 (zinc finger protein 574)
- cdk2 (cyclin dependent kinase 2)
- racgap1 (Rac GTPase activating protein 1)
- gdf3 (growth differentiation factor 3)
- mpx (myeloid-specific peroxidase)
- scinlb (scinderin like b)
- cebp1 (CCAAT/enhancer binding protein (C/EBP) 1)
- sall4 (spalt-like transcription factor 4)
- ror2 (receptor tyrosine kinase-like orphan receptor 2)
- uhrf1 (ubiquitin-like with PHD and ring finger domains 1)
- mapk14a (mitogen-activated protein kinase 14a)
- nanog (nanog homeobox)
- cxcr4b (C-X-C motif chemokine receptor 4b)
- has2 (hyaluronan synthase 2)
- ezh2 (enhancer of zeste 2 polycomb repressive complex 2 subunit)
- acvr1l (activin A receptor, type 1 like)
- ccnd1 (cyclin D1)
- nucleolin (nucleolin multifunctional protein)
- ddx39ab (DExD-box helicase 39Ab)
- npsn (nephrosin)
- aspm (assembly factor for spindle microtubules)
- mtrex (Mtr4 exosome RNA helicase)
- desi2 (desumoylating isopeptidase 2)
- snai1a (snail family zinc finger 1a)
- grhl3 (grainyhead like transcription factor 3)
- dvl2 (dishevelled segment polarity protein 2)
- dkc1 (dyskerin pseudouridine synthase 1)
- hcfc1a (host cell factor C1a)
- pak4 (p21 protein (Cdc42/Rac)-activated kinase 4)
- smarca4a (SWI/SNF related BAF chromatin remodeling complex subunit ATPase 4a)
- cnp (2',3'-cyclic nucleotide 3' phosphodiesterase)
- arf1 (ARF GTPase 1)
- rac1a (Rac family small GTPase 1a)
- esco2 (establishment of sister chromatid cohesion N-acetyltransferase 2)
- ctnna1 (catenin alpha 1)
- hdac1 (histone deacetylase 1)
- gsc (goosecoid)
- pnn (pinin, desmosome associated protein)
- cnot8 (CCR4-NOT transcription complex, subunit 8)
- cdc6 (cell division cycle 6 homolog (S. cerevisiae))
- rbmx (RNA binding motif protein X-linked)
- akap12b (A-kinase anchoring protein 12b)
- fzd7b (frizzled class receptor 7b)
- tnpo2a (transportin 2a)
- snu13b (SNU13 homolog, small nuclear ribonucleoprotein b (U4/U6.U5))
- rac2 (Rac family small GTPase 2)
- cdt1 (chromatin licensing and DNA replication factor 1)
- vrtn (vertebrae development associated)
- npc1 (Niemann-Pick disease, type C1)
- lft1 (lefty1)
- sp1 (sp1 transcription factor)
- pwp2h (PWP2 small subunit processome component)
- cdc25b (cell division cycle 25B)
- vangl2 (VANGL planar cell polarity protein 2)
- cebpa (CCAAT enhancer binding protein alpha)
- gspt1l (G1 to S phase transition 1, like)
- elavl1a (ELAV like RNA binding protein 1a)
- cdh1 (cadherin 1, type 1, E-cadherin (epithelial))
- sox11b (SRY-box transcription factor 11b)
- stm (starmaker)
- her5 (hairy-related 5)
- mych (myelocytomatosis oncogene homolog)
- slc43a1a (solute carrier family 43 member 1a)
- smad5 (SMAD family member 5)
- rad21a (RAD21 cohesin complex component a)
- metap2b (methionyl aminopeptidase 2b)
- vgll4l (vestigial like 4 like)
- ctnnb2 (catenin, beta 2)
- lbx2 (ladybird homeobox 2)
- selp (selectin P)
- rarab (retinoic acid receptor, alpha b)
- wnt11 (wingless-type MMTV integration site family, member 11)
- ddx46 (DEAD-box helicase 46)
- dtl (denticleless E3 ubiquitin protein ligase adapter)
- asb11 (ankyrin repeat and SOCS box containing 11)
- tdgf1 (teratocarcinoma-derived growth factor 1)
- rrm2 (ribonucleotide reductase M2 polypeptide)
- cap1 (cyclase associated actin cytoskeleton regulatory protein 1)
- vox (ventral homeobox)
- nf2b (NF2, moesin-ezrin-radixin like (MERLIN) tumor suppressor b)
- irag2 (inositol 1,4,5-triphosphate receptor associated 2)
- rab8a (RAB8A, member RAS oncogene family)
